# Venous varicosities of celiac and mesenteric vessels

Organism: Homo sapiens
Source: Human Phenotype Ontology gene annotations

Elongated and tortuous mesenteric veins, which comprise the inferior mesenteric vein and the superior mesenteric vein.

Genes with this phenotype in their diseases (1):
- ENG (endoglin): telangiectasia, hereditary hemorrhagic, type 1 (OMIM:187300)

Identifier: HP:0002626
Synonyms: Venous varicosities of coeliac and mesenteric vessels
Parent terms: is a Varicose veins
